Organism: Mus musculus
Source: Gene Ontology annotations
Aspect: biological process
Evidence codes: IEA electronic annotation; IMP mutant phenotype; ISO sequence orthology; ISS sequence or structural similarity

Genes annotated directly (6):
- Ahi1 (Abelson helper integration site 1): involved in, IMP PMID:21959375
- Capza1 (capping actin protein of muscle Z-line subunit alpha 1): involved in, ISS; ISO
- Cldn19 (claudin 19): involved in, IEA; ISO
- Cldn3 (claudin 3): involved in, IEA; ISO
- Rhoa (ras homolog family member A): involved in, IEA; ISO
- Sh3bp1 (SH3-domain binding protein 1): involved in, ISS; ISO

Genes annotated directly: involved in, ISS; IEA; ISO (5):
- Myo9a (myosin IXa)
- Grhl2 (grainyhead like transcription factor 2)
- Vmp1 (vacuole membrane protein 1)
- Cdc42 (cell division cycle 42)
- Ophn1 (oligophrenin 1)

Genes annotated directly: involved in, IEA (4):
Tln1 Cntnap2 Cntnap1 Cdh1

Further genes annotated to more specific terms (267):
Gabra6, Wnt11, Rhpn1, Pcdh17, Ect2, Actn3, Dst, Gabra3, Lrit3, Ache, Cdh8, Cdh3, Nlgn2, Zfp703, Clstn3, Fgf13, Fscn1, Itgav, Actb, Mdga1, Abi2, Crkl, Csmd2, Elfn1, Add2,
Fbxo45, Zdhhc12, Gja10, Tspan11, Adgrl2, Cdh5, Nptn, Cldn11, Gabra5, Ugt8a, Lama3, Cdh26, Dbnl, Cldn5, Gabre, Kirrel3, Cdh24, Actn2, Whamm, Il1rapl1, Actg1, Mpp7, Efnb2, Ptprs, Cdh15,
Nphs1, Lingo2, Lgi2, Gabrg2, Cdk5, Ptpro, Akap5, Myo6, Nfasc, Vcl, Wdr1, Clstn2, Slc25a46, Adgrf1, Dag1, Plxnb2, Cadm1, Pten, Nlgn3, Gabra4, Pdcd6ip, Crk, Shank2, Drd2, Coro2b,
Slc32a1, Itga2, Lrp4, Ptk2b, Gabrb3, Nrxn2, Esam, Cldn18, Flrt3, Rhod, Dsg3, Cdh10, Dock7, Dscam, Gpm6a, Smad7, Slitrk1, Srf, Sdk2, Nrxn3, Cacna1a, Cldn6, Flcn, Tns1, Plxna4,
Ptprd, Pxn, Egflam, Jup, Cdh12, Cgnl1, Itgb3, Pkp4, Gjb6, Plxna1, Pip5k1a, Pkp1, Gjb2, Nrxn1, Shank3, Frmpd2, Patj, Slitrk3, Large1, Ephb2, Cdh4, Pdpk1, Fn1, Gabra2, Magi2,
Dlg5, App, Rab29, Src, Nlgn1, Ston1, Rab13, Nlgn4l, Cdh22, Cbln4, Erbb4, Cdh7, Actn4, Gabrg1, Pecam1, Arl2, Plxnb1, Pdgfb, Plxnc1, Dvl1, Gabra1, Slc39a9, Ramp2, Sdk1, Sorbs1,
Pkn2, Nr1h4, Kcnj8, Taok2, Npas4, Reln, Thy1, Sptbn2, Pmp22, Gja5, Nrg1, Bsn, Plxna2, Traf6, Marveld2, Zdhhc2, Trpv4, Cdh9, Sdcbp, Lsr, Caprin1, Cd9, Pak2, C1ql3, Marveld3,
Cdh13, Gjd3, Col17a1, Cdh19, Dlc1, Hapln4, Plxna3, Gabrg3, Gabrb2, Cldn1, Lrrc4, Dlg1, Pkp3, Cdh17, Mecp2, Itgb1, Gria1, Tbcd, Pkp2, Plxnd1, 2610042L04Rik, Nrg3, Cdhr18, Epb41l3, Ptprk,
Jam3, Pof1b, Bdnf, Fermt2, Gjc1, Ctnna1, Peak1, Actn1, Fer, Cttn, Fbf1, Adgrl3, Bcr, Itga5, Grm6, Plec, Bcl2, Pclo, Srgap2, Rcc2, Afdn, Clmp, Ctnnb1, Arhgap6, Fkrp,
Grid2, Tesk2, Dsg2, Pard3, Efnb1, Efhc2, Ocel1, Mapt, Prkca, Cldn9, Ntng2, Hipk1, Map1b, Ildr1, Mpdz, Micall2, Rhoc, Cntn5, Lamc1, Flot1, Gnpat, Lrit1, Ajuba, Slitrk6, Itgb4,
Thsd1, Cdh2, Fzd5, Hdac7, Agrn, Dnm3, Cgn, C1ql2, Farp1, Cdh18, Nptx1, Cdh11, Cdh20, Ocln, Plxnb3, Cdh6, Ntrk3

GO term: cell junction assembly
A cellular process that results in the aggregation, arrangement and bonding together of a set of components to form a cell junction.
Identifier: GO:0034329
Parent terms: is a cellular component assembly; is a cell junction organization
Child terms with annotated genes: cell-cell junction assembly (110); cell-substrate junction assembly (44); synapse assembly (127)
